PMC3127207__F2
Homo sapiens, Harmonizome dataset PFOCR Pathway Figure Associations 2023

Luteolin Effects on Estrogen Signaling Pathway (ESP) Genes (Pathway Figure Optical Character Recognition, )

Study: PMC3127207
Link: https://pfocr.wikipathways.org/figures/PMC3127207__F2.html
Set type: pathway

Genes (17):
CARM1, CRAT, DDX5, G6PC1, GRB2, GRIP1, HDAC3, IGFBP1, NCOR1, NCOR2, NRP1, PCK2, PELP1, PGR, SMARCA4, SRC, TBP
